phosphotransferase activity, for other substituted phosphate groups
Pseudomonas aeruginosa PAO1, Gene Ontology annotations

Catalysis of the transfer of a substituted phosphate group, other than diphosphate or nucleotidyl residues, from one compound (donor) to a another (acceptor).

Identifier: GO:0016780
Parent terms: is a transferase activity, transferring phosphorus-containing groups
Child terms with annotated genes: cobalamin 5'-phosphate synthase activity (1); holo-[acyl-carrier-protein] synthase activity (1); phospho-N-acetylmuramoyl-pentapeptide-transferase activity (1); CDP-alcohol phosphatidyltransferase activity (2); phosphatidyltransferase activity (4); sphingomyelin synthase activity (1); triphosphoribosyl-dephospho-CoA synthase activity (1); CDP-glycerol glycerophosphotransferase activity (1); phosphatidylcholine synthase activity (1); adenosylcobinamide-GDP ribazoletransferase activity (1); UDP-N-acetylmuramoyl-L-alanyl-D-glutamyl-meso-2,6-diaminopimelyl-D-alanyl-D-alanine:undecaprenyl-phosphate transferase activity (1)
Aspect: molecular function
Evidence codes: IBA biological aspect of ancestor; IEA electronic annotation

Genes annotated directly (2):
- pslA (biofilm formation protein PslA): enables, IBA
- wbpL (glycosyltransferase WbpL): enables, IEA; IBA

Genes annotated directly: enables, IEA (9):
- arnC (undecaprenyl-phosphate 4-deoxy-4-formamido-L-arabinose transferase)
- PA2155 (cardiolipin synthase 2)
- pssA (phosphatidylserine synthase)
- pcpS (4'-phosphopantetheinyl transferase)
- PA2541 (CDP-alcohol phosphatidyltransferase)
- mraY (phospho-N-acetylmuramoyl-pentapeptide-transferase)
- pcs (phosphatidylcholine synthase)
- cls (cardiolipin synthetase)
- pgsA (CDP-diacylglycerol--glycerol-3-phosphate 3-phosphatidyltransferase)

Further genes annotated to more specific terms (6):
plcH, PA5310, cobS, fgtA, PA4339, PA0209
